Organism: Dictyostelium discoideum
Source: Gene Ontology annotations
Aspect: biological process
Evidence codes: IBA biological aspect of ancestor; IEA electronic annotation

Genes annotated directly (4):
- DDB_G0274269 (hypothetical protein): involved in, IEA
- DDB_G0275159 (hypothetical protein): involved in, IEA
- dotA (DOT1 domain-containing protein): involved in, IBA
- sir2D (NAD(+)-dependent deacetylase, silent information regulator protein family protein): involved in, IBA

GO term: subtelomeric heterochromatin formation
The compaction of chromatin into heterochromatin at the subtelomeric region.
Identifier: GO:0031509
Synonyms: chromatin silencing at telomere; heterochromatic silencing at telomere; subtelomeric heterochromatin assembly; subtelomeric silencing; telomere chromatin silencing; Telomere Position Effect
Parent terms: is a constitutive heterochromatin formation
